Transcription factor: ESRRB (estrogen related receptor beta)
Species: Homo sapiens
Database: ChEA3, GTEx co-expression library
Content: the 300 genes whose expression follows the factor's most closely across GTEx samples

Co-expressed genes (300):
IDH2, GRIP2, ASB11, ENAM, PDHX, NNT, ASB10, LRRC39, TMEM143, UQCRC1, UQCRFS1, KBTBD12, FSD2, MYOM1, NDUFS1, FITM1, RPL3L, APOBEC2, NIPSNAP2, NDUFA9, SMYD1, SAMM50, PPP1R3A, C10orf71, ASB15,
TNNC1, ACTN2, NDUFB10, ESRRG, ANO5, FBXO40, PDHA1, GOT2, CHCHD3, SPAG7, SMPX, LMOD3, UQCRC2, MRPS7, MRPS9, MACROD1, NDUFS7, PPP2R3A, MYOM3, IMMT, GYS1, SDHB, COQ10A, NDUFS2, NDUFV1,
BZW2, PLPP7, SRL, RTN4IP1, CAV3, CYC1, VDAC3, PTGES3L, VDAC1, MB, TRIM54, MYPN, SDHA, TCAP, TRPT1, TXLNB, OGDH, COQ9, PROB1, COX5A, LMOD2, MYH7, CAVIN4, PCBD2, RBM24,
SGCG, CYB5R1, ACO2, NDUFC1, SMCO1, LRRC14B, LDB3, MDH2, SOX9-AS1, COX6A2, PACSIN3, PRKAA2, NDUFB9, COX10, SYNPO2L, PERM1, UNC45B, ECI2, MTLN, ACADM, MRPS18B, NDUFV2, DCAF6, LRRC2, MRPL15,
SRPK3, NT5C1A, UQCR10, PDHB, SLC25A12, CLIC5, CKMT2, POPDC3, STYXL2, SLC25A11, AFG3L2, ATP5PO, SUCLA2, DLD, VWA8, NDUFA6, NDUFB3, TRDN, TMEM38A, CS, KBTBD13, LRRC20, NDUFS4, TMEM182, MYOM2,
ATP5F1A, MAPDA, MRS2, ENDOG, MYOT, ZNF106, ADSS1, MRPS24, SLC25A4, NDUFV3, HADHB, ALPK3, ASB14, ECSIT, PRADC1, DTWD2, PDE4DIP, C19orf47, NRAP, NDUFB11, COX7B, MYL2, ENO3, NDUFA7, RPP14,
COX8A, ESRRA, LINP1, PFKM, CUTC, DGLUCY, SH3BGR, PEBP4, RPUSD4, RNFT1-DT, TNNI1, COX7A1, THAP4, COQ7, PHYH, KLHL31, USP13, NDUFB5, CASQ1, POLDIP2, CEP85, SYPL2, DCUN1D2, COQ6, COQ8A,
MYO18B, ASB18, FNDC5, ADPRHL1, ATP5PB, OBSCN, DNAJC19, PRKN, GNPAT, GOT1, ACAT1, NDUFA12, DUSP13B, LSMEM2, FUNDC2, YIPF7, ATP1B4, AK1, FBP2, EMC6, CACNA1S, ATP5MC1, DUSP29, MIEF2, SEMA6C,
RHOBTB1, PHKB, KLHL34, ARIH2, AAMDC, FH, FKBP3, GRSF1, ATP5F1D, COQ3, WWP1, BTBD1, PKIA, KGD4, GTPBP8, MRPL2, ATP5PF, SMIM20, KCNA7, VHRT, NDUFB4, TNNT1, MYOZ1, ATP5F1B, UQCC1,
PGM1, PPP2R3B, LIAS, UQCRQ, MLYCD, SMIM26, TRAK1, AMPD1, ECH1, MYADML2, DLAT, NDUFS3, SLN, NDUFS6, GMPR, HCCS, ANKRD23, GPD1L, HRC, MFN2, TMOD4, SLC29A2, PHKG1, CLCN1, POPDC1,
RNF123, QRSL1, CAND2, ATP5F1C, CKM, TMEM38B, ACTA1, MIR1-1HG, PYGM, PTP4A3, UBE2D4, COQ5, ALPK2, MYOZ3, PDLIM5, DUSP28, ATP2A2, ART1, MRPL38, KCNJ11, MRPS33, CUL4A, ATP5PD, DMAC1, AIFM1,
CCDC43, CACNG6, ATP5MC2, RPP25L, COPS5, TIMM21, ATP5MC3, KLHL33, COX5B, FMC1, DHRS7C, CHCHD10, NDUFAF5, DUSP26, DNAJC11, NIPSNAP3B, HAX1, AGL, ASB8, ANKRD39, ART3, SDHD, RAPSN, MRPL46, ZC3HC1
